Compound: PD217578
Species: Homo sapiens
Database: Probes & Drugs

Targets (4):
- CA14 (carbonic anhydrase 14): biochemical pActivity 8.13
- CA7 (carbonic anhydrase 7): biochemical pActivity 9.62
- CA12 (carbonic anhydrase 12): biochemical pActivity 9.13
- CA9 (carbonic anhydrase 9): biochemical pActivity 7.59
